nuclear androgen receptor binding
Homo sapiens, Gene Ontology annotations

Binding to a nuclear androgen receptor.

Identifier: GO:0050681
Synonyms: AR binding
Parent terms: is a nuclear receptor binding
Aspect: molecular function
Evidence codes: IBA biological aspect of ancestor; IDA direct assay; IEA electronic annotation; IPI physical interaction; ISS sequence or structural similarity

Genes annotated directly (26):
- FOXH1 (forkhead box H1): enables, IPI with AR PMID:16120611
- TMF1 (TATA element modulatory factor 1): enables, IPI with AR PMID:10428808
- EP300 (EP300 lysine acetyltransferase): enables, IPI with AR PMID:18487222
- WIPI1 (WD repeat domain, phosphoinositide interacting 1): enables, IDA PMID:15602573
- ZBTB7A (zinc finger and BTB domain containing 7A): enables, IDA PMID:20812024; IPI with AR PMID:20812024
- KDM1A (lysine demethylase 1A): enables, IDA PMID:16079795
- RNF14 (ring finger protein 14): enables, IPI with AR PMID:19345326
- CALR (calreticulin): enables, IDA PMID:8107809
- ARID5A (AT-rich interaction domain 5A): enables, IDA PMID:15941852
- TCF21 (transcription factor 21): enables, ISS; IEA
- DAXX (death domain associated protein): enables, IPI with AR PMID:15572661; IBA
- FOXP1 (forkhead box P1): enables, IDA PMID:18640093
- PKN1 (protein kinase N1): enables, IDA PMID:12514133; IDA PMID:18066052
- NSD1 (nuclear receptor binding SET domain protein 1): enables, IDA PMID:11509567
- TGFB1I1 (transforming growth factor beta 1 induced transcript 1): enables, IPI with AR PMID:10075738
- PARK7 (Parkinsonism associated deglycase): enables, IPI with AR (occurs in nucleus; part of androgen receptor signaling pathway) PMID:17510388
- KDM5D (lysine demethylase 5D): enables, IDA PMID:27185910
- KDM3A (lysine demethylase 3A): enables, IDA PMID:16603237
- RNF6 (ring finger protein 6): enables, IPI with AR PMID:19345326
- PRKCB (protein kinase C beta): enables, IDA PMID:20228790
- DDX5 (DEAD-box helicase 5): enables, IDA PMID:18829551
- SNW1 (SNW domain containing 1): enables, IPI with AR PMID:23566155
- SMARCA4 (SWI/SNF related BAF chromatin remodeling complex subunit ATPase 4): enables, IPI with AR PMID:18487222
- PRMT2 (protein arginine methyltransferase 2): enables, IPI with AR PMID:17587566
- KDM4C (lysine demethylase 4C): enables, IPI with AR PMID:17277772; IEA
- TRIM68 (tripartite motif containing 68): enables, IPI with AR PMID:18451177
